Phenotype: Pulmonary thromboembolism
Species: Homo sapiens
Database: Human Phenotype Ontology gene annotations
Description: Pulmonary embolism is caused by emboli, which have originated from venous thrombi, traveling to and occluding the arteries of the lung.
Identifier: HP:0034192
Parent terms: is a Thromboembolism

Genes with this phenotype in their diseases (1):
- MYH7 (myosin heavy chain 7): dilated cardiomyopathy 1S (OMIM:613426, 2/19)
